endoplasmic reticulum membrane
Candida parapsilosis CDC317, Gene Ontology annotations

The lipid bilayer surrounding the endoplasmic reticulum.

Identifier: GO:0005789
Synonyms: ER membrane
Parent terms: is a organelle membrane; part of nuclear outer membrane-endoplasmic reticulum membrane network; part of endoplasmic reticulum subcompartment
Child terms with annotated genes: glycosylphosphatidylinositol-N-acetylglucosaminyltransferase (GPI-GnT) complex (2); rough endoplasmic reticulum membrane (1); lumenal side of endoplasmic reticulum membrane (1); perinuclear endoplasmic reticulum membrane (2)
Aspect: cellular component
Evidence codes: IEA electronic annotation

Genes annotated directly: located in, IEA (19):
PMT4, CPAR2_212080, CPAR2_403240, CPAR2_212100, CHO1, ERO1, MCD4, CPAR2_602670, SEC62, DPM2, ERG9, PMT1, PMT2, CPAR2_402130, CPAR2_203630, ORM1, CPAR2_806600, CPAR2_602790, PMR1

Further genes annotated to more specific terms (6):
SPT14, CWH43, CPAR2_208520, CWH41, CPAR2_802970, CPAR2_803070
